Gene list: PMC6042247-NIHMS966841-supplement-Sup Table 2.xlsx-Gene Sets-RFX6 RFX6
Species: Homo sapiens
Database: Enrichr library Rummagene transcription factors
Study: PMC6042247
Set type: gene sets mined from supplementary tables of open-access papers
Resource: https://rummagene.com/

Genes (60):
MYO9B, CELSR2, CD36, COL17A1, NOC4L, SFTPD, COL6A3, EXOSC9, PGM1, MAP2K5, GSTK1, ASL, GPX4, STARD7, CASQ2, SHROOM2, ACRBP, LGMN, CDC20, AKT1, ITLN1, ETV4, NDUFS4, PEX1, CTSO,
DCX, RSAD2, SELENBP1, ALDOB, CXCL3, IL18, PSEN2, PDZK1, GADD45A, CXCL11, CTSC, FZD1, KIF22, RRAGD, RGS13, LAMP2, MAST3, POLR2C, PDZK1P1, OSMR, PMAIP1, THBD, CXCL2, DONSON, SKIL,
ALDH3A2, ARHGEF4, PDIA5, ITLN2, CXCL1, IRF7, UNC5C, ALAS1, MAF, NSDHL
